Organism: Rattus norvegicus
Source: Rat Genome Database, Mammalian Phenotype annotations

Genes whose perturbation gives this phenotype (1):
- Hsd11b2 (hydroxysteroid 11-beta dehydrogenase 2): PMID:26077568

Phenotype: abnormal adrenal gland zona reticularis morphology
any structural anomaly of the inner zone of the adrenal cortex that produces the enzymes that convert pregnenolone, a 21-carbon steroid, to 19-carbon steroids
Identifier: MP:0008295
Synonyms: abnormal adrenal reticularis morphology; abnormal zona reticularis morphology; abnormal zona reticulata morphology
Parent terms: is a abnormal adrenal cortex morphology
